Organism: Xenopus tropicalis
Source: Gene Ontology annotations
Aspect: biological process
Evidence codes: ISS sequence or structural similarity

Genes annotated directly (1):
- megf10 (multiple EGF like domains 10): acts upstream of or within, ISS

GO term: skeletal muscle satellite cell activation
The change of a skeletal muscle satellite cell from a mitotically quiescent to a mitotically active state following exposure to some activating factor such as a cellular or soluble ligand. In adult muscle, satellite cells become activated to divide and differentiate in response to muscle damage.
Identifier: GO:0014719
Parent terms: is a cell activation
